Gene list: cin85
Species: Homo sapiens
Database: Harmonizome dataset GeneRIF Biological Term Annotations
Set type: biological term
Association: gene-biological term associations from literature-supported statements describing functions of genes
Measurement: association by literature curation

Genes (22):
PTCRA SH3KBP1 DBNL SHKBP1 BLNK SRC DAB2 FCGR2A HRAS SPRY2 PDCD6IP MAPK14 EGFR CAPZA1 ZFP36 LOX SH3BP2 CBL MAP3K4 ARAP1 CD2 CD2AP
